ZNF544 (zinc finger protein 544)
Homo sapiens, ChEA3 tissue library, breast

Content: genes co-expressed with the factor in samples of this tissue

Co-expressed genes (300):
ZNF329, ZNF765, ZNF891, ZNF8, SANBR, ZNF440, ZNF419, ZNF793, CASP8, THAP6, ZNF551, IPO5P1, ZNF154, GEMIN6, RPAIN, ZNF674, MMS22L, CROCCP3, ZNF549, ZNF814, MTO1, ZNF562, RAD51D, SCAI, PLEKHA5,
ZNF766, GABPB2, CCDC30, MSH5, ZNF611, NOPCHAP1, LRRC57, MTRFR, KATNBL1, ZNF525, ZNF69, ZNF439, ZNF772, ZNF714, LRIG2, SLC35E3, MAPKAPK5, ZNF675, RPS6KA5, FAM227A, ZNF844, ZNF726, ZNF566, AFG2A, MORN3,
ATP6V0A2, ZNF383, TMEM67, RP11-111M22.2, INTU, AP4S1, ZNF850, ZNF606, NKAP, ZNF519, HINFP, NPIPB4, ZNF225, CEP112, C2orf92, MITD1, ZNF713, PAAF1, RP3-449O17.1, SMIM8, ZNF283, ZNF430, GTF2IRD2, CA5A, AGO3,
CHST12, RPAP2, RASEF, ZNF554, CYP3A5, ZNF264, LYRM7, XPNPEP3, ZNF559, MPV17L, TMEM52B, ACOT11, TYW5, ODF2L, MCF2L2, CDH18, FRK, SPDYE16, C5AR2, TPM3P9, ERVK3-1, RPP14, CEP78, PLCXD1, FAM161A,
ZNF556, CYB5R5, XRCC2, HELB, ZNF665, SNX29P2, MIPOL1, ZFP14, NPHP1, ZNF605, ZNF274, TMEM192, STAG3L3, PPP5D1P, ZNF667, METTL2B, SLC25A16, ZNF506, RABEPK, ZNF774, ATXN3, SLC35A3, CATSPER2, ABCB10P4, ACBD7,
POU5F2, PUS7L, AC007040.11, ARHGEF39, CCDC144BP, TSEN2, SAG, ZNF813, DMAC2L, ASB3, YIPF4, ZNF320, UPK1B, LYRM4, ZNF780B, DNAL1, METTL6, ADAM32, CCDC90B, ZNF620, ALG11, SPDYE10, GFOD2, ABRAXAS1, SLFN12L,
ZRANB3, ZNF587, IFT38, ZNF280D, CSPG4P12, ZNF471, TMEM116, ZNF432, ZNF773, DNAJC10, TVP23C, CFAP221, KIN, HSD17B2, C3orf62, OLA1P3, ZNF347, CCDC144A, LRRC74B, CEP135, ZNF829, ZNF445, MYCBPAP, BCL2L15, UNC13C,
SCAND2P, IRGQ, PROSER3, ZFP30, SLC7A14, TCF23, GOLGA2P5, MORC4, PCBD2, SIRT5, CEP295, OPA3, TMEM236, CTD-2015B23.2, ZKSCAN3, NANOG, SPC25, HYKK, BMS1P1, CCDC91, MTPAP, ZNF37A, KPNA5, ZSCAN22, NUP42,
ZNF724, KLRD1, PTH2R, GK5, SPATA33, IZUMO1, FBXO15, PCDHGA8, WDR31, ADAMTSL3, MPLKIP, C2orf81, TBC1D32, FAAP24, CHST6, CATSPERG, N4BP2L2, CHAF1B, ENOSF1, ZBTB35, ASTN2, SMAD2, ZNF584, GPR82, NRDE2,
LINC02210, ZNF761, PDP2, LCLAT1, CREG2, PDE6A, TMEM266, MEIOC, ASPA, DNAJC24, NAA11, ABCB10P3, METTL8, PTPN2, TMEM212, CFLAR, AC156455.2, LRRK1, DRAXIN, SLC27A5, AL354822.1, DDX50P1, SLC68A1, BLOC1S6, DCDC1,
SPACA6, NOL9, CRYBB2P1, CRYZL1, ZBTB25, GMEB1, SULT1B1, EFHC1, SLC71A3P, FAM228B, GUSBP5, TCAF2, RP11-504P24.3, CDH7, ZNF738, TRMT9B, KIR3DX1, EP400P1, GTSF1, TSPAN10, ORC4, CCDC142, ZNF480, KCNJ14, CYSLTR1,
SPATS2, TOR1AIP2, SLC16A10, SLC25A34, SHPRH, NBEAP1, LHFPL5, LRP2BP, RP11-307A17.2, SFMBT1, TLCD2, YPEL1, LRRC2, CCDC125, BAZ2B, MRPL48, SKA1, SPRYD4, THADA, RP11-124L9.2, ZNF250, ZNF345, KCTD19, ABCB9, GALR1
